abnormality of skin adnexa
Homo sapiens, Harmonizome dataset GWASdb SNP-Phenotype Associations

An abnormality of the skin adnexa (skin appendages), which are specialized skin structures located within the dermis and focally within the subcutaneous fatty tissue, comprising three histologically distinct structures: (1) the pilosebaceous unit (hair follicle and sebaceous glands); (2) the eccrine sweat glands; and (3) the apocrine glands. (Human Phenotype Ontology, HP_0011138)

Link: http://jjwanglab.org/gwasdb/gwasdb2/gwasdb2/go_trait/HP:0011138
Set type: phenotype
Association: gene-phenotype associations by manual GWAS curation
Measurement: genetic association by data aggregation from genome-wide association and other genetic association studies

Genes (92):
- MC1R (melanocortin 1 receptor)
- HERC2 (HECT and RLD domain containing E3 ubiquitin protein ligase 2)
- IRF4 (interferon regulatory factor 4)
- CDK10 (cyclin dependent kinase 10)
- FANCA (FA complementation group A)
- OCA2 (OCA2 melanosomal transmembrane protein)
- AR (androgen receptor)
- AFG3L1P (AFG3 like matrix AAA peptidase subunit 1, pseudogene)
- EDA2R (ectodysplasin A2 receptor)
- DPEP1 (dipeptidase 1)
- SPATA33 (spermatogenesis associated 33)
- ZNF276 (zinc finger protein 276)
- OPHN1 (oligophrenin 1)
- TCHH (trichohyalin)
- SPIRE2 (spire type actin nucleation factor 2)
- TPCN2 (two pore segment channel 2)
- HEPH (hephaestin)
- PRDM7 (PR/SET domain 7)
- ANKRD11 (ankyrin repeat domain 11)
- CHMP1A (charged multivesicular body protein 1A)
- DEF8 (differentially expressed in FDCP 8 homolog)
- DBNDD1 (dysbindin domain containing 1)
- SLC45A2 (solute carrier family 45 member 2)
- CDK5RAP1 (CDK5RAP1 mitochondrial tRNA methylthiotransferase)
- EXOC2 (exocyst complex component 2)
- SPATA2L (spermatogenesis associated 2 like)
- CPNE7 (copine 7)
- SPG7 (SPG7 matrix AAA peptidase subunit, paraplegin)
- HDAC9 (histone deacetylase 9)
- IL2RA (interleukin 2 receptor subunit alpha)
- TUBB3 (tubulin beta 3 class III)
- CIROZ (ciliated left-right organizer protein containing ZP-N domains)
- TSBP1 (testis expressed basic protein 1)
- CCDST (cervical cancer associated DHX9 suppressive transcript)
- SPPL2C (signal peptide peptidase like 2C)
- DRC4 (dynein regulatory complex subunit 4)
- SLC14A2 (solute carrier family 14 member 2)
- SLC16A12 (solute carrier family 16 member 12)
- SLC24A4 (solute carrier family 24 member 4)
- ZNF778 (zinc finger protein 778)
- MAPT (microtubule associated protein tau)
- MAPT-AS1 (MAPT antisense RNA 1)
- CENPBD1P (CENPB DNA-binding domain containing 1, pseudogene)
- KANSL1 (KAT8 regulatory NSL complex subunit 1)
- LOC100288310
- CRHR1 (corticotropin releasing hormone receptor 1)
- FRAS1 (Fraser extracellular matrix complex subunit 1)
- THADA (THADA armadillo repeat containing)
- MALRD1 (MAM and LDL receptor class A domain containing 1)
- KIRREL3 (kirre like nephrin family adhesion molecule 3)
- STX17 (syntaxin 17)
- WNT10A (Wnt family member 10A)
- ITK (IL2 inducible T cell kinase)
- ST8SIA5 (ST8 alpha-N-acetyl-neuraminide alpha-2,8-sialyltransferase 5)
- NTM (neurotrimin)
- APOLD1 (apolipoprotein L domain containing 1)
- ST3GAL3 (ST3 beta-galactoside alpha-2,3-sialyltransferase 3)
- EPAS1 (endothelial PAS domain protein 1)
- CPVL (carboxypeptidase vitellogenic like)
- MICA (MHC class I polypeptide-related sequence A)
- MUCL3 (mucin like 3)
- IQSEC3 (IQ motif and Sec7 domain ArfGEF 3)
- ZNF217 (zinc finger protein 217)
- TSHR (thyroid stimulating hormone receptor)
- OPCML (opioid binding protein/cell adhesion molecule like)
- ALPK1 (alpha kinase 1)
- BTNL2 (butyrophilin like 2)
- ZNF407 (zinc finger protein 407)
- EHMT2 (euchromatic histone lysine methyltransferase 2)
- ACOX1 (acyl-CoA oxidase 1)
- STARD13 (StAR related lipid transfer domain containing 13)
- UNC5C (unc-5 netrin receptor C)
- THSD4 (thrombospondin type 1 domain containing 4)
- DCBLD1 (discoidin, CUB and LCCL domain containing 1)
- MBNL2 (muscleblind like splicing regulator 2)
- FNDC3B (fibronectin type III domain containing 3B)
- SERPINB8 (serpin family B member 8)
- ST3GAL1 (ST3 beta-galactoside alpha-2,3-sialyltransferase 1)
- AFG2A (AAA ATPase AFG2A)
- ALAD (aminolevulinate dehydratase)
- ACAP2 (ArfGAP with coiled-coil, ankyrin repeat and PH domains 2)
- CSMD1 (CUB and Sushi multiple domains 1)
- PHLDB2 (pleckstrin homology like domain family B member 2)
- ZBTB16 (zinc finger and BTB domain containing 16)
- ITSN2 (intersectin 2)
- EPB41L4A (erythrocyte membrane protein band 4.1 like 4A)
- TMEM215 (transmembrane protein 215)
- SGK1 (serum/glucocorticoid regulated kinase 1)
- THRB (thyroid hormone receptor beta)
- LGALS14 (galectin 14)
- ZNF677 (zinc finger protein 677)
- UBE2E2 (ubiquitin conjugating enzyme E2 E2)
